TCTA (Homo sapiens): relations recorded in curated interaction databases

TCTA interacts with ADRB2 (IntAct/BioGRID) [PMID 28298427]; ATXN1 (IntAct/BioGRID) [PMID 23275563]; BMP10 (IntAct/BioGRID) [PMID 32296183]; CMTM7 (IntAct/BioGRID) [PMID 32296183]; SLC35A1 (IntAct/BioGRID) [PMID 32296183]; SMAD4 (BIND/IntAct/BioGRID/HPRD) [PMID 15231748]; YIPF6 (IntAct/BioGRID) [PMID 32296183].